Organism: Drosophila melanogaster
Source: Gene Ontology annotations
Aspect: cellular component
Evidence codes: IDA direct assay; IPI physical interaction; NAS non-traceable author statement; TAS traceable author statement

Genes annotated directly (2):
- Acf (ATP-dependent chromatin assembly factor large subunit): part of, IDA PMID:10385622; IPI PMID:10385622; IPI with Iswi PMID:10385622; IDA PMID:9230310
- Iswi (Imitation SWI): part of, IDA PMID:10385622; IPI PMID:10385622; TAS PMID:12502740; NAS PMID:14635254; 1 more

GO term: ACF complex
An ISWI complex that contains an ATPase subunit of the ISWI family (SNF2H in mammals, Isw2 in S. cerevisiae), an ACF1 homolog, and generally no other subunits, though Xenopus is an exception with a third non-conserved subunit. ACF plays roles in regulation of RNA polymerase II transcription and in DNA replication and repair.
Identifier: GO:0016590
Synonyms: ATP-utilizing chromatin assembly and remodeling factor complex
Parent terms: is a ISWI-type complex
